# prominent metopic ridge

Organism: Homo sapiens
Source: Harmonizome dataset HPO Gene-Disease Associations
Set type: phenotype
Association: gene-phenotype associations by mapping disease genes to disease phenotypes
Measurement: association by data aggregation

Vertical bony ridge positioned in the midline of the forehead. (Human Phenotype Ontology, HP_0005487)

Genes (16):
ABCC8, ACTB, ACTG1, ADSL, ASXL1, CDC6, ERCC1, ERCC2, ERCC5, ERCC6, FOXG1, GCK, INS, KANSL1, KCNJ11, SC5D

Link: http://compbio.charite.de/hpoweb/showterm?id=HP:0005487
